Phenotype: abnormal parasellar internal carotid artery branch morphology
Species: Mus musculus
Database: Mouse Genome Informatics, Mammalian Phenotype annotations of single-gene genotypes
Description: any structural anomaly of the branches of the segment of the internal carotid artery located in region in the brain next to the hollow in the skull bone that contains the pituitary gland running from the superomedial petrous apex to the proximal dural ring
Identifier: MP:0013994
Parent terms: is a abnormal internal carotid artery morphology

Genes whose perturbation gives this phenotype (1):
- Psph (phosphoserine phosphatase): Psph<tm1a(EUCOMM)Hmgu>/Psph<tm1a(EUCOMM)Hmgu>
